Organism: Homo sapiens
Source: ChEA3 tissue library, all tissues
Content: genes co-expressed with the factor in samples of this tissue

Co-expressed genes (300):
WFIKKN1 FZR1 ACP4 ZNF446 OR6L2P RECQL4 MSLNL GGCX DNASE1L2 DMPK P2RY11 PEX39 E4F1 CIMAP1A RTEL1-TNFRSF6B LENEP CSNK1D RNF225 RCE1 KAZALD1 AJM1 NTN3 LRRC24 MAP3K12 SPSB2
JMJD8 FSCN2 MCCD1 CTB-60B18.10 TAS1R3 ZNF79 B3GALT4 CIMAP1B AC004980.7 RAB11FIP3 BEST1 ZNF276 ARHGDIA GPR179 COX20 TRIM41 FOXD4L4 RAB26 ZNF324 RABL6 IFFO1 MCRIP2 RXFP4 EME2 GSTT1
HEXIM1 RNF224 ANTKMT DNAAF8 HSD17B1P1 TMEM184A CTU2 TMC5 ST3GAL2 BRICD5 TMEM120B RP11-69H7.2 SLC33A2 FREY1 CFAP410 SLFNL1 KRT8P29 HAGHL MFSD12 GGA3 MLST8 CGB7 MSH4 ZNF646 PRR25
FOXD4L3 PAQR4 KRT87P MC1R PTGER1 METRN CTD-2521M24.13 TEX2 ACTL11P IL17C LRFN4 TLCD1 CICP16 SLC34A3 TEDC2 CBFA2T2 MRNIP ZSWIM4 SLC27A1 GLI4 CDT1 RP11-551L14.7 PRSS53 P2RX2 ZNF629
C8orf82 SLC9A5 AC006014.8 CSPG4P11 ARFGAP2 DUS1L FDPSP8 UFSP1 ZNHIT2 CACTIN SLC25A10 DNAH17 SPHK2 ZNF831 LZTR1 TMPRSS9 SURF6 FOXD4L1 MPI SLC35B2 CCDC57 ZBTB12 FBXL9P NQO2 CA15P1
QRFP MZF1 GLIS2 KBTBD4 DOHH C11orf91 GIPC3 RP5-935K16.2 MED16 RP11-152F13.13 GMPPB SENP3-EIF4A1 HSD17B1 PTOV1 ACBD4 PLEKHG6 MROH2A CHRNG PANO1 ZNF814 MST1 CIAO3 DRC9 RPL15P4 MAPK15
CCDC24 PGP RRP7A RNF40 SPATA2L RHOF NDUFB10 PDF ARMC7 WDR24 SAMD11 DBP DVL2 FRMD7 ZBTB45 POMZP3 EMG1 AC005488.11 TBL3 RAB40C HCFC1R1 C20orf204 AMH PPP1R35 RP4-816N1.8
SLC46A1 FAM131A ZNF687 CSPG4P10 CARD14 ZNF213 NKPD1 AVPR2 LRWD1 KLB ENPP7 TLCD3A MAMDC4 RHOBTB2 PHOX2A SMPD3 PLCH2 TFAP2A RP11-216N14.5 TAF6L ARHGAP39 PKMYT1 TSPAN31 ZNF740 TSSK5P
VSTM5 SLC50A1 SLC25A35 LRRC14 SEC14L2 SLC38A10 NSUN5P1 FOXM1 GBX1 POLR3H TRIM52 FAAP100 PPP1R26P1 SLC68A1 NAXE ZNF580 AP000721.4 ENOSF1 PGAM5 STK11 RP11-22B23.2 KCNK7 FLAD1 CTC-281F24.5 ASB6
ZNF8-ERVK3-1 INPP5E SLC16A11 ARHGEF18 VWA5B2 SFXN2 HPDL TONSL SPIRE2 SSR4P1 ECI1 PYCR3 HYPK SLC10A5 SGSH CHRND FKBP6 IL9RP3 SNF8 AC145212.2 IL3RA GPS1 VPS9D1 SETD1A GPAA1
ARRDC1 CCDC78 WASH6P GRIN3B RSPH6A CPTP ARFRP1 SARM1 LCAT CTD-2550O8.5 C20orf144 SIGLEC11 TAF10 DBNL CBX8 SLC67A1-AS DGCR8 CHRNB2 HDAC10 CABLES2 MCMDC2 RP11-540D14.8 KREMEN2 TEX22 CAMTA2
SH3PXD2A BCRP2 ZFPM1 MMACHC MTX1LP NFE2L3 B3GNT4 COX6B2 PUS1 NAPRT SLC25A22 THAP7 MBD3 MROH1 COX18 C21orf58 LRRC8E ZDHHC11 KRABD2 PUSL1 SPATC1 SCAND2P GRK6 DDX11L5 DDX11L1

Transcription factor: TIGD5 (tigger transposable element derived 5)
